# endoplasmic reticulum organization

Organism: Saccharomyces cerevisiae S288C
Source: Gene Ontology annotations
Aspect: biological process
Evidence codes: IEA electronic annotation; IGI genetic interaction; IMP mutant phenotype

A process that is carried out at the cellular level which results in the assembly, arrangement of constituent parts, or disassembly of the endoplasmic reticulum.

Genes annotated directly (7):
- YOP1 (Yop1p): involved in, IGI with RTN1 PMID:19665976; IGI with SEY1 PMID:19665976
- HER2 (glutamyl-tRNA(Gln) amidotransferase subunit HER2): involved in, IGI with HMG2 PMID:18667535
- RTN1 (Rtn1p): involved in, IGI with SEY1 PMID:19665976
- SEY1 (dynamin-like GTPase SEY1): involved in, IGI with RTN1 PMID:19665976; IGI with YOP1 PMID:19665976; IGI with UniProtKB:Q8WXF7 PMID:22508509; IEA
- SWC3 (Swc3p): involved in, IMP PMID:12868057
- HER1 (Her1p): involved in, IGI with HMG2 PMID:18667535
- DOP1 (Dop1p): involved in, IMP PMID:16301316

Further genes annotated to more specific terms (40):
BFR1, CDC48, EMC1, EMC10, EMC2, EMC3, EMC4, EMC5, EMC6, EPO1, GET1, GET2, GET3, GET4, ICE2, IST2, LNP1, MDY2, MYO4, PER33, POM33, RTN2, SCS2, SCS22, SEC20,
SEC22, SEC3, SEC5, SEC8, SHE3, SHS1, SWA2, TCB1, TCB2, TCB3, UFE1, USE1, YGR026W, YNR021W, YPT11

Identifier: GO:0007029
Synonyms: endoplasmic reticulum organisation; ER organisation
Parent terms: is a organelle organization; part of endomembrane system organization
Child terms with annotated genes: endoplasmic reticulum membrane fusion (3); protein insertion into ER membrane (14); vesicle fusion with endoplasmic reticulum (4); endoplasmic reticulum inheritance (13); endoplasmic reticulum polarization (3); endoplasmic reticulum tubular network organization (7); endoplasmic reticulum membrane organization (10)
